microRNA set: axial mesoderm development (GO:0048318)
Species: Mus musculus
Database: miEAA, GO Annotations indirect mature

microRNAs (14):
- mmu-miR-335-3p
- mmu-miR-741-3p
- mmu-miR-1b-3p
- mmu-miR-124-3p
- mmu-miR-124-5p
- mmu-miR-1892
- mmu-miR-200c-3p
- mmu-miR-129-5p
- mmu-miR-1264-3p
- mmu-miR-26a-5p
- mmu-miR-17-5p
- mmu-miR-9-5p
- mmu-let-7b-5p
- mmu-miR-149-5p
